Set: Sporotrichosis
Species: Homo sapiens
Database: Harmonizome dataset DisGeNET Gene-Disease Associations
Description: A primary systemic mycosis that results_in a systemic fungal infection, has_material_basis_in Sporothrix schenckii in animals and humans and results_in_formation_of red papule at the site of inoculation. (Human Disease Ontology, DOID_14484)
Link: https://www.disgenet.org/browser/0/1/0/C0038034
Set type: disease
Association: gene-disease associations curated from genetic association studies
Measurement: genetic association by data aggregation from genome-wide association and other genetic association studies

Genes (10):
- CAT (catalase)
- CLEC7A (C-type lectin domain containing 7A)
- F12 (coagulation factor XII)
- IL2 (interleukin 2)
- IL4 (interleukin 4)
- MASP2 (MBL associated serine protease 2)
- MBL2 (mannose binding lectin 2)
- NOS2 (nitric oxide synthase 2)
- PHF5A (PHD finger protein 5A)
- PRSS2 (serine protease 2)
